Gene list: PMC10881685-Data_Sheet_5.CSV--CASZ1_CASZ1
Species: Homo sapiens
Database: Harmonizome dataset Rummagene Transcription Factor Associations 2026
Study: PMC10881685
Set type: transcription factor
Association: gene-transcription factor associations from automated text-mining of biomedical literature
Measurement: association by text-mining

Genes (108):
ABHD17C, ABO, ADK, AGT, APOLD1, ARHGAP42, ATG7, ATP2B1, BANK1, C16orf90, C1GALT1, CABCOCO1, CACNA1D, CACNB2, CAND1, CDKAL1, CDKL1, CHMP1A, CMIP, CSK, CYP11B2, DBH, DIP2B, DPEP1, EBF1,
EBF2, ENPEP, EXD1, FAM193A, FBN2, FHL5, FOXP2, FTO, FURIN, GIP, GML, GRIFIN, GTF2B, GUCY1A1, H1-6, H4C3, HAUS8, HIC1, HIVEP3, HRCT1, HSD17B12, INPP5A, INSR, JPH2, KAT2B,
KCNK3, KDM2B, LCORL, LSP1, MAP2K5, MECOM, MRAP, MRAS, MUC13, NAA38, NAA60, NBN, NGF, NOS3, NPR1, NT5C2, ODAD3, OVOL1, PCDH18, PDILT, PLCB1, PLCE1, PLEKHG1, POM121C, PPP1R1C,
PRDM6, PRKAG2, PRKD3, PTEN, PTPRJ, RAD51B, RGL3, RRP1B, RYK, SEPTIN9, SH2B3, SIK2, SLC4A10, SLC7A1, SLC9B1, SNRNP70, SOX6, SOX7, SPAAR, SVEP1, SWAP70, TERT, THADA, UBN1, UMOD,
VDR, WNT2B, WNT3A, WT1, ZBTB46, ZC3HC1, ZNF689, ZZEF1
